MOLM-13
Homo sapiens, Harmonizome dataset COSMIC Cell Line Gene CNV Profiles

Human acute myeloid leukemia cell line; established from the peripheral blood of a 20-year-old man with acute myeloid leukemia AML FAB M5a at relapse in 1995 after initial myelodysplastic syndromes. (BRENDA Tissue and Enzyme Source Ontology, BTO_0004175)

Set type: cell line
Association: gene-cell line associations by copy number variation of gene across cell lines
Measurement: copy number variation by microarray

Low copy number (1):
- TMPRSS11E (transmembrane serine protease 11E)
